congenital adrenal hyperplasia
Rattus norvegicus, Rat Genome Database disease ontology annotations

A steroid inherited metabolic disorder that is characterized by adrenal insufficiency and variable degrees of hyper or hypo androgyny manifestations resulting from steroidogenic enzyme deficiency.

Identifier: DOID:0050811
Synonyms: adrenal hypoplasia congenita; congenital adrenal hyperplasias
Parent terms: is a physical disorder; is a steroid inherited metabolic disorder; is a Adrenogenital Syndrome; is a adrenal gland disease
Child terms with annotated genes: IMAGEI Syndrome (1); Congenital Adrenal Hyperplasia due to 21 Hydroxylase Deficiency (6); Lipoid Congenital Adrenal Hyperplasia (2); Adrenal Hyperplasia 2 (1); Congenital Adrenal Hyperplasia due to 11-Beta-Hydroxylase Deficiency (1); Congenital Adrenal Hyperplasia, Type 5 (1)
Evidence codes: ISO sequence orthology; ISS sequence or structural similarity

Genes annotated directly (14):
- Star (steroidogenic acute regulatory protein): ISO from ClinVar PMID:11509019; ISO PMID:9326645; ISS from MouseDO | susceptibility, ISO PMID:8634702
- Cyp11a1 (cytochrome P450, family 11, subfamily a, polypeptide 1): ISO PMID:12161514
- Pde8b (phosphodiesterase 8B): ISO from CTD PMID:18272904
- Htr4 (5-hydroxytryptamine receptor 4): ISO from CTD PMID:17218722
- Cyp21a1 (cytochrome P450, family 21, subfamily a, polypeptide 1): ISO from ClinVar PMID:10364682; ISO PMID:12930931; ISO from CTD PMID:16705555
- Cyp11b2 (cytochrome P450, family 11, subfamily b, polypeptide 2): ISO from ClinVar PMID:11095433; ISO from ClinVar PMID:12966519
- Cyp11b1 (cytochrome P450, family 11, subfamily b, polypeptide 1): ISO PMID:1430088; ISO PMID:8964882
- Avpr2 (arginine vasopressin receptor 2): ISO from CTD PMID:17218722
- Hsd3b2 (hydroxy-delta-5-steroid dehydrogenase, 3 beta- and steroid delta-isomerase 2): ISO from ClinVar PMID:10599696; ISO from CTD PMID:18252794
- Ren (renin): ISO PMID:31505456
- Cyp17a1 (cytochrome P450, family 17, subfamily a, polypeptide 1): ISO from ClinVar PMID:10455016; ISO from CTD PMID:18645707; ISO PMID:2026124
- Por (cytochrome p450 oxidoreductase): ISO from ClinVar PMID:14758361; ISO PMID:17505056; ISO from CTD PMID:18559916
- Avpr1a (arginine vasopressin receptor 1A): ISO from CTD PMID:17218722
- Prkar1a (protein kinase cAMP-dependent type I regulatory subunit alpha): ISO from CTD PMID:15521956

Further genes annotated to more specific terms (4):
Pole, Igfbp3, Igfals, Dcc
